Transcription factor: ZNF253 (zinc finger protein 253)
Species: Homo sapiens
Database: ChEA3 tissue library, retina
Content: genes co-expressed with the factor in samples of this tissue

Co-expressed genes (300):
ZNF491, ZNF737, ZNF606, ZNF776, ZNF136, ZNF420, RHOT1, ZNF181, ZFP30, CECR2, ZNF254, ZNF24, ZNF418, ZNF781, ZNF763, ZNF260, VEZF1, NLK, TTC3, ZNF649, ZFP14, LRRC37B, ZNF302, PCMTD2, ZNF30,
ZNF461, PRPSAP2, ZNF134, ZNF627, PIAS1, HMGN1, ZNF417, ZNF594, ZNF709, ZNF780B, ZNF160, ZNF536, CEP95, ZNF790, ZNF180, POLI, ZNF841, ZNF211, ZNF227, NRIP1, WNK3, DYRK1A, ZNF607, ZNF577, TARS3,
NEXMIF, ZNF555, HSDL1, ZNF614, FAM161A, KDM6A, ZNF112, ZNF671, BRWD1, H3-3B, ZNF708, ZFP1, ZNF586, GSE1, ZIK1, CCDC181, PPM1D, ZNF529, SLC12A6, ZNF350, KDM5B, ZNF43, RHBDL3, OFD1, TLK2,
ZNF880, EML1, ZNF329, AC074141.3, CCNG2, MSI2, EPB41L5, ZNF610, ZNF397, ZNF334, ZNF616, ZNF772, ZNF154, GPM6B, TRIM9, ZNF569, ZNF83, SRRM4, GPRASP3, ITSN1, GDPD1, CELF6, TM2D3, ZNF433, CADM1,
ANKRD46, LHX4, RBM39, ZNF615, KDM3A, RALGPS2, ZNF382, PIK3R1, TMEM170A, ZNF624, MYT1, RP4-669P10.19, RP11-437B10.1, RP5-981L23.2, JMY, SECISBP2, AGO4, FAN1, YTHDC1, ZNF551, ZNF844, CHRNB4, ZNF792, DZIP3, PAK5,
CLASP2, ZNF559, TCP10L3, ZNF550, ARL6, C17orf75, ZNF626, LAMTOR3, ZBTB18, ARK2C, SEMA6D, PEX1, DDX17, ZNF326, ZNF570, NOL4, ZMAT1, SOCS7, CBFA2T2, SYNDIG1, KMT2E, YPEL1, LRRC49, ZNF404, ZFP3,
PAK3, UBXN4, ZNF609, SPIN3, MMD, CERKL, FAM219B, PNMA8A, INTS6L, TTLL7, PAXBP1, CTC-523E23.9, DET1, ZNF226, ARID4A, VPS36, DPY19L3, MINDY2, GPM6A, NINL, PCYT1B, ZNF507, ARIH1, CNTNAP4, ANP32A,
MORC3, SPG11, PRKAR2B, BRWD3, RELCH, NEUROD1, ZNF502, ZNF443, ZNF558, HMG20A, ZSCAN26, GLCCI1, ATRX, ZNF559-ZNF177, CHD2, ULK2, SMIM13, ZNF197, ZNF439, ZNF532, ZSCAN29, EPB41, GPBP1, MBTD1, NHS,
SUZ12P1, INSM1, CLK4, ZNF337, C21orf91, AKAP7, ZNF543, KCTD15, EPC1, UBXN7, MTMR3, MAP4K3, CTDSPL2, DOP1A, PRKACB, CH17-258A22.4, SUGP2, LGI4, KMT5B, CILK1, MATCAP2, RAB39B, LARGE1, CARD8, ATOSA,
ZNF549, KDM3B, RNMT, MATR3, DLG3, TMX4, TBC1D24, PDC, IGDCC4, POLR3F, COIL, SKA2, ZNF528, DMXL2, HELZ, ZSCAN2, ARL5C, ZNF8, PTPN13, MAOA, RRN3P1, AFTPH, OGA, PDIK1L, TXNDC16,
ZNF540, RSBN1, ZNF573, KIZ, ZNF135, C9orf72, SON, OTX2, PPFIA2, KAT2B, CHD6, CRKL, PSIP1, SCRN3, RFPL3S, HUNK, BTBD8, LLNLF-187D8.1, CXXC4, USP16, RABEP1, MPPED2, TAOK1, TCEAL7, ZNF14,
ZNF700, LRRC37BP1, GRK3, AASDH, FAM184A, TRAPPC13P1, KLHL7, GTF2IRD2B, TADA2A, RBM6, RBBP6, ZNF415, LTN1, EIF4A2, MARCHF1, USPL1, ZNF230, SCARB2, ZIC3, STAG2, TAF9B, ZNF146, VN1R108P, SLAIN1, PPM1A
